Organism: Homo sapiens
Source: Enrichr library GO Molecular Function 2026
Set type: genes annotated to a Gene Ontology molecular function
Resource: http://www.geneontology.org/

Genes (22):
BCDIN3D, CMTR1, CMTR2, FBL, FBLL1, FTSJ3, HENMT1, LCMT2, MEPCE, METTL3, METTL4, METTL8, NSUN4, SPOUT1, TGS1, TMT1A, TRDMT1, TRMT13, TRMT5, TRMT9B, TYW2, TYW3

Gene set: RNA Methyltransferase Activity (GO:0008173)
